# Neural cells, Neural crest

Organism: Danio rerio
Source: singleCellBase
Tissue: Neural crest

Markers, PMID 31140974 (1):
- elavl3 (ELAV like RNA binding protein 3)

Subtypes: Neuronal cells
Papers: Thyroid hormone regulates distinct paths to maturation in pigment cell lineages
